amino acid transmembrane transporter activity
Mus musculus, miEAA, miRPathDB GO Molecular function mature

microRNAs (5):
- mmu-miR-1983
- mmu-miR-1b-3p
- mmu-miR-3097-5p
- mmu-miR-412-3p
- mmu-miR-471-3p
